microRNA set: SACS
Species: Homo sapiens
Database: miEAA, NPInter mature

microRNAs (129):
hsa-miR-511-5p, hsa-miR-138-2-3p, hsa-miR-421, hsa-miR-205-3p, hsa-miR-548h-5p, hsa-miR-3159, hsa-miR-548l, hsa-miR-96-3p, hsa-miR-431-3p, hsa-miR-377-3p, hsa-miR-579-3p, hsa-miR-466, hsa-miR-576-3p, hsa-miR-148a-3p, hsa-miR-603, hsa-miR-876-3p, hsa-miR-519d-3p, hsa-miR-3143, hsa-miR-224-3p, hsa-miR-3163, hsa-miR-302c-3p, hsa-miR-33b-3p, hsa-miR-559, hsa-miR-433-3p, hsa-miR-3167,
hsa-miR-548b-3p, hsa-miR-335-3p, hsa-miR-191-3p, hsa-miR-582-3p, hsa-miR-194-5p, hsa-miR-519a-3p, hsa-miR-152-3p, hsa-miR-195-3p, hsa-miR-548d-3p, hsa-miR-539-5p, hsa-miR-138-1-3p, hsa-miR-214-3p, hsa-miR-548n, hsa-miR-15b-3p, hsa-miR-329-3p, hsa-miR-1226-3p, hsa-miR-761, hsa-miR-410-3p, hsa-miR-411-3p, hsa-miR-548i, hsa-miR-548w, hsa-miR-1271-5p, hsa-miR-513a-3p, hsa-miR-497-3p, hsa-miR-4465,
hsa-miR-548t-5p, hsa-miR-26b-3p, hsa-miR-502-3p, hsa-miR-340-3p, hsa-miR-92a-1-5p, hsa-miR-4325, hsa-miR-873-5p, hsa-miR-548a-5p, hsa-miR-424-3p, hsa-miR-323b-3p, hsa-miR-3144-3p, hsa-miR-136-3p, hsa-miR-25-3p, hsa-miR-500a-3p, hsa-miR-3180-3p, hsa-miR-526b-3p, hsa-miR-23a-3p, hsa-miR-130a-3p, hsa-miR-30b-3p, hsa-miR-30e-3p, hsa-miR-653-5p, hsa-miR-302a-3p, hsa-miR-26a-2-3p, hsa-miR-369-3p, hsa-miR-875-3p,
hsa-miR-93-3p, hsa-miR-548u, hsa-miR-20a-3p, hsa-miR-30c-1-3p, hsa-miR-362-3p, hsa-miR-3120-3p, hsa-miR-124-3p, hsa-miR-20b-3p, hsa-miR-19b-1-5p, hsa-miR-32-3p, hsa-miR-548k, hsa-miR-519c-3p, hsa-miR-190a-5p, hsa-miR-15a-3p, hsa-miR-519b-3p, hsa-miR-652-3p, hsa-miR-17-3p, hsa-miR-3148, hsa-miR-30a-3p, hsa-miR-543, hsa-miR-106a-3p, hsa-miR-106b-3p, hsa-miR-922, hsa-miR-190b-5p, hsa-miR-3190-5p,
hsa-miR-23b-3p, hsa-miR-298, hsa-miR-16-1-3p, hsa-miR-548c-3p, hsa-miR-2113, hsa-miR-30d-3p, hsa-miR-517-5p, hsa-miR-132-3p, hsa-miR-144-3p, hsa-miR-182-3p, hsa-miR-33a-3p, hsa-miR-409-3p, hsa-miR-1297, hsa-miR-148b-3p, hsa-miR-501-3p, hsa-miR-671-3p, hsa-miR-493-3p, hsa-miR-19a-3p, hsa-miR-181a-2-3p, hsa-miR-29a-3p, hsa-miR-4282, hsa-miR-183-3p, hsa-miR-142-3p, hsa-miR-4255, hsa-miR-126-3p,
hsa-miR-655-3p, hsa-miR-4291, hsa-miR-548j-5p, hsa-miR-212-3p
